Organism: Homo sapiens
Source: ChEA3 tissue library, cervix
Content: genes co-expressed with the factor in samples of this tissue

Co-expressed genes (300):
KB-226F1.4, TSSC4, JUNB, LENG9, NUBP2, NAPRT, CIMAP1B, PEX11G, DUS1L, NT5C, METRN, PIM3, MYL5, HDAC10, BBC3, KLHL17, HAGHL, MCRIP2, AP5B1, PKMYT1, SLC49A3, E4F1, ABHD17A, CTU2, JMJD4,
PIGQ, ABHD8, ANTKMT, PUSL1, SLC33A2, TRMT61A, PPP1R16A, LRRC14, AJM1, RP11-216L13.21, TNFRSF12A, AMDHD2, LRFN4, CCDC78, NDUFA11, NOTUM, FASTK, GPS1, CDT1, SHARPIN, MVD, RPUSD1, THAP7, TMC6, PROB1,
PAXX, CHTF18, RFNG, BCAR1, TPRA1, FUT7, RP11-216M21.1, MIIP, SPSB3, GPT, TEDC1, AP5Z1, RHOT2, IER2, EME2, APRT, PHB2, TRAPPC14, TIGD5, HSF1, TPRN, HCFC1R1, YDJC, BRAT1, MAMDC4,
TAS1R3, C8orf82, CAPN15, ASPSCR1, MAPK12, SLC26A1, GLI4, H2AC25, SLC25A10, ADCK5, DNASE1L2, HES4, LMF2, IRF2BP1, FBXW5, H2AC4, PEX16, NCAPH2, N4BP3, SIPA1, F12, TEDC2, TONSL, ARMC7, FAAP100,
CIAO3, H3C8, CASKIN2, C19orf25, TBL3, NFKB2, RHBDL1, SIGIRR, FUOM, PNKP, COMTD1, SPHK1, MAP3K11, TRAF4, GMPPB, PLEKHJ1, PISD, NME3, APBA3, MRPL38, GFUS, GALK1, DCAF15, PPP1R35, TRABD,
TMEM150A, PLEKHF1, PRAP1, ATG4D, SPHK2, CRACR2B, SNRPGP18, FSCN2, MAFG, SMIM29, SLC16A3, TELO2, LSMEM2, TSPAN4, SSBP4, NPW, NTN3, CAPN10, OPLAH, UBALD1, WDR90, ID1, FBXL6, THOC6, LRWD1,
SBF1, SLC39A13, H2AC19, CLIC3, UAP1L1, RP11-452D2.2, PNPLA2, DCXR, ARFRP1, RP11-20I23.3, GPR137, WDR24, H4C2, AC002310.13, FBXL9P, GTF2IP13, ABHD16B, FBXL15, BRICD5, CBARP, MLST8, RAC3, ARHGAP23P1, IER5L, PCNX3,
HPS6, RELT, WDR18, LRRC45, FZD9, RAB26, H4C5, FASTKD4, PIDD1, ZDHHC8, PLEKHH3, PMS2P2, ZNF598, NDOR1, FCSK, H2BC8, HIC2, RANBP1, PYCR3, TRIM47, RHPN1, GCAT, CORO7, TIMM29, POLR2J,
TIMM13, IL17RC, SEMA4C, EPOP, C8G, SLC75A1, LIME1, SLC4A2, GRIN3B, ZC3H3, SOCS3, PRAMENP, RP11-727F15.14, TAF1C, H2AC11, H2AC21, RP11-822E23.6, PRR25, FAM53A, BOLA1, RNPEPL1, ARRDC1, SLC25A47, DUS3L, DXO,
ARVCF, ZSWIM4, H2AC7, H2AC12, GREP1, GRK6, ANKRD9, ERF, DALRD3, MIEF2, SH2D6, IFRD2, C19orf67, FLYWCH1, TIMM44, PABPN1L, HES1, H2AX, PGP, SIRT7, SPSB2, YJU2B, CYP2T1P, DGKQ, ABTB2,
SACK1G, TP53I13, AGRP, MYADML2, CORO1B, MPND, CTB-180A7.8, SNAPC4, ADAT3, DUSP8, TMEM184A, CACTIN, RP11-45M22.4, MUS81, EGLN2, BRD1, ZNF276, ZFTRAF1, OXLD1, TRIP6, STPG3, PANK4, ASPNAT, GLTPD2, RASSF7,
SAMD11, RECQL4, GPAA1, STK11IP, ALKBH2, CTC-398G3.1, MIB2, EGFL7, SBNO2, IGFALS, PCYT2, PKN3, TRBV14, TEPSIN, APC2, GAS2L1, RP4-655L22.4, NSMF, REXO1, SEMA3G, CARNS1, PLEKHG4, H2AC10P, ART5, RNF225

Transcription factor: ZFPM1 (zinc finger protein, FOG family member 1)
